developmental and epileptic encephalopathy 11
Homo sapiens, Rat Genome Database disease ontology annotations

A developmental and epileptic encephalopathy characterized by infantile onset of refractory seizures, delayed neurologic development, and persistent neurologic abnormalities that has material basis in heterozygous mutation in the SCN2A gene on chromosome 2q24.

Identifier: DOID:0080421
Synonyms: DEE11; early infantile epileptic encephalopathy 11; EIEE11; SCN2A-RELATED GENERALIZED EPILEPSY WITH FEBRILE SEIZURES PLUS
Parent terms: is a early infantile epileptic encephalopathy; is a autosomal dominant disease; is a developmental and epileptic encephalopathy
Evidence codes: IAGP association of genotype and phenotype

Genes annotated directly (50):
- ALDH1B1 (aldehyde dehydrogenase 1 family member B1): IAGP from ClinVar PMID:25741868
- ANK2 (ankyrin 2): IAGP from ClinVar PMID:25741868
- ANK3 (ankyrin 3): IAGP from ClinVar PMID:25741868
- AP2M1 (adaptor related protein complex 2 subunit mu 1): IAGP from ClinVar PMID:25741868
- BRSK2 (BR serine/threonine kinase 2): IAGP from ClinVar
- CACNG2 (calcium voltage-gated channel auxiliary subunit gamma 2): IAGP from ClinVar PMID:25741868
- CHAMP1 (chromosome alignment maintaining phosphoprotein 1): IAGP from ClinVar PMID:25741868
- CHD1 (chromodomain helicase DNA binding protein 1): IAGP from ClinVar PMID:25741868
- CHD2 (chromodomain helicase DNA binding protein 2): IAGP from ClinVar; IAGP from ClinVar PMID:23708187; IAGP from ClinVar PMID:25326635; 1 more
- CHD8 (chromodomain helicase DNA binding protein 8): IAGP from ClinVar; IAGP from ClinVar PMID:25741868
- CLCN3 (Cl-/H+ antiporter 3): IAGP from ClinVar PMID:25741868
- CNOT1 (CCR4-NOT transcription complex subunit 1): IAGP from ClinVar PMID:25741868
- CNOT3 (CCR4-NOT transcription complex subunit 3): IAGP from ClinVar PMID:25741868
- CNTN2 (contactin 2): IAGP from ClinVar PMID:25741868
- CSDE1 (cold shock domain containing E1): IAGP from ClinVar PMID:25741868
- CTNND2 (catenin delta 2): IAGP from ClinVar; IAGP from ClinVar PMID:25741868
- CTR9 (CTR9 component of Paf1/RNA polymerase II complex): IAGP from ClinVar PMID:25741868
- CUL3 (cullin 3): IAGP from ClinVar PMID:25741868
- CYFIP2 (cytoplasmic FMR1 interacting protein 2): IAGP from ClinVar PMID:25741868
- DPP6 (dipeptidyl peptidase like 6): IAGP from ClinVar PMID:25741868
- DYRK1A (dual specificity tyrosine phosphorylation regulated kinase 1A): IAGP from ClinVar; IAGP from ClinVar PMID:25741868; IAGP from ClinVar PMID:25944381
- EPB41L1 (erythrocyte membrane protein band 4.1 like 1): IAGP from ClinVar PMID:25741868
- GIGYF1 (GRB10 interacting GYF protein 1): IAGP from ClinVar PMID:25741868
- GRIN2A (glutamate ionotropic receptor NMDA type subunit 2A): IAGP from ClinVar PMID:28492532; IAGP from ClinVar PMID:30544257
- GRIN2B (glutamate ionotropic receptor NMDA type subunit 2B): IAGP from ClinVar; IAGP from ClinVar PMID:25741868
- HECW2 (HECT, C2 and WW domain containing E3 ubiquitin protein ligase 2): IAGP from ClinVar PMID:25741868
- KCNQ2 (potassium voltage-gated channel subfamily Q member 2): IAGP from ClinVar; IAGP from ClinVar PMID:11175290; IAGP from ClinVar PMID:11690625; 7 more
- LHX2 (LIM homeobox 2): IAGP from ClinVar PMID:25741868
- LONP1 (lon peptidase 1, mitochondrial): IAGP from ClinVar PMID:25741868
- NCKAP1 (NCK associated protein 1): IAGP from ClinVar PMID:25741868
- NR4A2 (nuclear receptor subfamily 4 group A member 2): IAGP from ClinVar
- NRXN1 (neurexin 1): IAGP from ClinVar; IAGP from ClinVar PMID:25741868
- NUDT2 (nudix hydrolase 2): IAGP from ClinVar PMID:25741868
- PNPLA8 (patatin like domain 8, phospholipase A2): IAGP from ClinVar PMID:25741868
- PPP2R1A (protein phosphatase 2 scaffold subunit Aalpha): IAGP from ClinVar PMID:25741868
- PTPN4 (protein tyrosine phosphatase non-receptor type 4): IAGP from ClinVar PMID:25741868
- SCAF4 (SR-related CTD associated factor 4): IAGP from ClinVar PMID:25741868
- SCN1A (sodium voltage-gated channel alpha subunit 1): IAGP from ClinVar PMID:17576681; IAGP from ClinVar PMID:25741868
- SCN2A (sodium voltage-gated channel alpha subunit 2): IAGP from ClinVar; IAGP from OMIM; IAGP from ClinVar PMID:11371648; 59 more
- SCN8A (sodium voltage-gated channel alpha subunit 8): IAGP from ClinVar; IAGP from ClinVar PMID:15525788; IAGP from ClinVar PMID:16199547; 7 more
- SHANK1 (SH3 and multiple ankyrin repeat domains 1): IAGP from ClinVar PMID:25741868
- SHANK2 (SH3 and multiple ankyrin repeat domains 2): IAGP from ClinVar; IAGP from ClinVar PMID:25741868
- SYNGAP1 (synaptic Ras GTPase activating protein 1): IAGP from ClinVar
- TAF1C (TATA-box binding protein associated factor, RNA polymerase I subunit C): IAGP from ClinVar PMID:25741868
- TCF7L2 (transcription factor 7 like 2): IAGP from ClinVar PMID:25741868
- WDFY3 (WD repeat and FYVE domain containing 3): IAGP from ClinVar PMID:25741868
- WDR47 (WD repeat domain 47): IAGP from ClinVar PMID:25741868
- XPO1 (exportin 1): IAGP from ClinVar PMID:25741868
- YTHDF3 (YTH N6-methyladenosine RNA binding protein F3): IAGP from ClinVar PMID:25741868
- ZNF292 (zinc finger protein 292): IAGP from ClinVar PMID:25741868
